Disease: childhood astrocytic tumor
Species: Homo sapiens
Database: Rat Genome Database disease ontology annotations
Identifier: DOID:3079
Synonyms: juvenile astrocytoma; pediatric astrocytoma
Parent terms: is a malignant astrocytoma
Evidence codes: IAGP association of genotype and phenotype

Genes annotated directly (1):
- RTEL1 (regulator of telomere elongation helicase 1): ameliorates, IAGP PMID:26014354 | susceptibility, IAGP PMID:26014354
